Organism: Homo sapiens
Source: Enrichr library TRANSFAC and JASPAR PWMs
Set type: genes with a predicted binding motif of a transcription factor near the promoter
Resource: http://jaspar.genereg.net/html/DOWNLOAD/

Genes (237):
MARCHF8, ABCA4, ACBD4, ACTA1, ADNP2, AHNAK2, ALG10, ALG10B, ANKEF1, ANTXR2, APBA1, ARHGAP44, ARHGEF1, ASMT, BAAT, BCL2L1, BRI3, C8orf34, C9, CACNB4, CACYBP, CALHM3, CASTOR3P, CC2D1B, CD5L,
CDC73, CDKN1A, CFAP161, CFL1, CNIH1, COG8, COL9A2, COQ8A, COX7A2L, CPSF6, CRYGD, CSAG1, CXCL11, CYP17A1, DCAF4L2, DCLK3, DCTPP1, DLG5, DNTT, DOCK7, DUS2, E2F2, EBNA1BP2, EBP, EGLN1,
ELP1, EN2, ENAH, ENPP4, EPS15, ERCC2, ESYT1, ETV2, EXOC3-AS1, EXOC8, EXTL2, FAM161A, FANCB, FER, FGF3, FMN2, FN3KRP, FOS, FOXE3, FRMD1, FXYD5, GALP, GCH1, GDPD2, GFRA3,
GNL1, GOLT1B, GPR137B, GPR78, GPX1, GRM4, GSK3A, GTF2F1, GTF2H5, GUCY1B1, H1-3, HDAC9, HRNR, IK, IL1B, IL40, IMPG2, INO80E, INPP5K, ITIH1, IVL, KCNT1, KIF18A, KIF21B, KIF5B,
KLHL26, KLHL5, KRT79, LCE4A, LDAF1, LEO1, LIN7B, LNX2, LOC390940, LRRC1, LRRC70, MAGEA2B, MAPKAP1, MARCO, MDGA2, MED29, MEX3C, MICU1, MOB3C, MRPL43, MTUS1, MUCL1, MUS81, MYO1C, NDUFC1,
NFS1, NLGN1, NLGN4Y, NPM1, NR1I2, NRCAM, OLFM4, OLIG3, OTUD5, PABPC5, PASK, PBX3, PCDH20, PCMT1, PDE1A, PEX13, PIK3R5, PLAT, PLEKHA1, PLEKHH1, PNPLA4, PODNL1, POLR1D, PPP1R7, PPP2R5A,
PRAMEF10, PRAMEF20, PRDM1, PRKAG3, PRR14L, RAG1, RALGPS1, RAP1B, RBMS1, RC3H2, REEP6, REG3A, RERE, RGMA, RHEBL1, RIPK3, RNF113B, RNF128, RNF167, RNF20, RNPS1, RUSC1, SCHIP1, SDCCAG8, SEH1L,
SELENON, SERTAD4, SETBP1, SH2B2, SH2D3C, SHROOM2, SIX2, SLC12A6, SLC13A3, SLC15A4, SLC37A1, SLC38A3, SLC67A1, SLITRK4, SMYD2, SNORC, SOCS5, SOHLH1, SPATA6L, SPEM1, SSTR4, SSUH2, STS, SULF2, SYBU,
SYNPO2L, TANC1, TBC1D10B, TCEAL5, TEX35, TEX47, TGFBRAP1, TINF2, TIPARP, TLCD4, TLR5, TLX1, TMEM266, TMOD4, TYMP, UBE2G1, USP3, VCF2, VPS35, WAS, WASF1, WASHC2C, WNT10A, WNT9A, WT1,
XPO1, YEATS2, ZC3H6, ZER1, ZNF154, ZNF326, ZNF502, ZNF510, ZNF652, ZNF681, ZNF726, ZNF837

Gene list: GTF2I (human)
